Organism: Escherichia coli K-12
Source: Gene Ontology annotations
Aspect: molecular function
Evidence codes: IEA electronic annotation

Genes annotated directly (1):
- rsuA: enables, IEA

GO term: 16S rRNA pseudouridine(516) synthase activity
Catalysis of the reaction: uridine(516) in 16S rRNA = pseudouridine(516) in 16S rRNA.
Identifier: GO:0160136
Parent terms: is a rRNA pseudouridine synthase activity
